GO term: SKA complex
Species: Sus scrofa
Database: Gene Ontology annotations
Description: An outer kinetochore complex involved in the attachment of microtubule ends to the chromosomes during mitosis. In humans, it contains the subunits SKA1, SKA2 and SKA3.
Identifier: GO:0170027
Synonyms: SKA1 complex
Parent terms: is a protein-containing complex; part of outer kinetochore
Aspect: cellular component
Evidence codes: IEA electronic annotation

Genes annotated directly (3):
- SKA3 (spindle and kinetochore associated complex subunit 3): part of, IEA
- SKA2 (spindle and kinetochore associated complex subunit 2): part of, IEA
- SKA1 (spindle and kinetochore associated complex subunit 1): part of, IEA
